microRNA set: Lrrc49
Species: Mus musculus
Database: miEAA, NPInter mature

microRNAs (1):
mmu-miR-142a-3p
